PMC4907486-ppat.1005660.s014.xlsx-mock Vs WA314 1 5H down-Associated Gene Name
Homo sapiens, Enrichr library Rummagene signatures

Study: PMC4907486
Set type: gene sets mined from supplementary tables of open-access papers
Resource: https://rummagene.com/

Labelled down (1185):
USP10, ABL2, ERH, RILPL2, DPY30, VRK2, EIF3E, PELO, MSH6, GNAQ, CLOCK, NIFK, EIF3L, ETS1, PIK3AP1, DYRK3, PRMT3, TLR2, PARP14, SBF2, ZNF800, SLAMF1, GNPNAT1, TBC1D5, UFM1,
FZD4, ZNF25, PPP2CB, FAHD2A, MRPL33, MN1, POGLUT1, RYBP, PITPNB, ARF4, RPL22, PPP1R15A, PRXL2C, METAP1D, FAS, CYB5R4, HIPK3, GTF2A2, SERPINB9, CLEC1A, EIF2AK1, CCNYL3, MYO9A, TSPAN14, CCL3,
MEF2C, CNOT2, MCL1, SESTD1, CACYBP, LSM6, GNG2, RUNX1, TPT1, GCNT2, MMD, HNRNPCL2, KBTBD11, PDE6H, NBN, AGO2, RIN2, TNFAIP3, RHOQ, EIF4G3, RC3H1, JAK2, CDK7, CCNK, CDC42SE1,
SNN, IL12B, PIP5K1A, ZNG1B, RHOH, PPM1K, GNG12, ATXN7, SDC4, PDE4B, CCL18, PRELID3B, NACA, CELF2, ARMH3, RNF141, TPT1P8, RRAGC, SIN3A, CCL4, ZNF280C, SRSF11, G3BP1, MFHAS1, CCDC28A,
ZC3H15, MTMR7, SLC9A9, INHBA, YPEL2, KLF6, CREB5, TRIQK, MICOS10, SLC25A40, TIFA, ANKRD10, MAP1LC3B2, AP3S1, EDEM1, ADAMTS5, DLX2, KCNK5, SNAPC1, IKZF1, HES1, LRP12, SNRNP27, COP1, PLEKHF2,
PANK3, TAB2, EPC1, FAM204A, UBE2H, RABL3, DDX21, ZNG1E, CD80, IL1RAP, RGS1, ZC3HAV1, MAP3K4, B4GALT1, ZNF260, IFFO2, CD70, FCF1, PIP4K2A, VPS37A, PRRG1, DOCK11, XIRP1, RIPK1, PDSS1,
DOCK10, LOX, SYAP1, UBE2F, RGS2, ZNG1F, L3MBTL4, CLINT1, PIH1D2, NOP58, TMEM39A, LAMTOR3, ZBTB2, SH3BGRL2, TTC27, BMAL2, JAG1, IFIT1B, GBP3, ZNF146, GTF3C6, KLHL2, WSB1, CDC14A, PLEKHA1,
FOXO3, EIF4G2, ARFGAP3, TRAPPC10, TCHH, WTAP, BCL6, SYNPO2, SLC35G1, PAIP2, VPS54, RHEBL1, ACSL4, EEF1AKMT1, UBE2E3, SRFBP1, SNX3, SINHCAF, PPP3R1, PTGER4, PPP4R2, IL1R1, RPS6KC1, EIF2S2, PCDH9,
PHACTR2, TIPARP, BLOC1S6, GUCY1A1, IRF1, YWHAE, TNF, PINLYP, CYRIA, SNRPG, ING3, IFI44, BAMBI, CXCL10, RPL26L1, PNO1, LARP1B, FAM135A, LIF, GEM, APOO, ZCCHC17, DCP2, RBPJ, SHLD2,
MYLK3, CMPK1, FAM120C, ZEB2, TBK1, FCHSD2, LONRF1, TYW3, BCOR, RASL11A, PNPLA8, ZXDB, PALM2AKAP2, ADGRG2, SENP1, PCGF5, PELI2, VSNL1, IFNB1, POC1B, HUS1, USP34, BCL2A1, TSACC, RPL5,
STMP1, MTURN, RPL26, KGD4, HEY1, TRIP10, ZC3H12A, CNOT7, ICAM1, CHRAC1, NKAPD1, GBP4, COPS8, FFAR2, SUPV3L1, GSK3B, SOD2, CXCL1, TATDN2, UPP1, FARSB, NEMP1, CCNJ, ZBTB5, PPP2CA,
PGAP1, EIF3M, FOXO1, TFG, RPS24, PLAGL2, HDAC8, CXCL9, CDK12, GGPS1, STRN3, BRK1, STX11, NR3C1, NR4A2, DESI2, SRI, ELL2, SEC22B, KLF7, IBTK, NHS, SNRPD1, ZNF644, RPL15,
TBC1D22B, GOLGA7, CXCL2, ETV3, GLRX, ARHGEF7, BTF3, IFIH1, RBM47, PUM2, FEM1C, HNMT, ST8SIA4, MTF1, RASSF3, MAPKAPK5, HIPK1, RBMX, FXYD2, DUSP5, HIBADH, TMEM217B, ISG15, PLEKHG6, ZNF267,
ANKIB1, TOPORS, AIM2, CUL1, PVR, GBP2, RTTN, PSTPIP2, AIDA, ARAP2, EID1, CGN, WHAMM, HNRNPCL4, ZNF436, USP38, GTF2E1, IRF4, ABCE1, RTRAF, SEC61G, NFIL3, BEX4, SRSF10, SNAP23,
ERICH1, ITGB8, CCSER2, DNAAF1, KCNE5, HYCC1, RLF, MTPN, XPO7, CNOT4, TAOK1, TAOK3, IL7, OASL, STAT3, LIMS1, NCOA1, ORC5, B3GNT5, CSDE1, CEP85L, DEK, MOB4, CD83, CXCL3,
RAD18, FAM13A, LZIC, ATE1, CCNYL1, DR1, GLTP, N4BP2L1, TFPI2, ZBTB21, ATP2B1, RPS27L, N4BP1, USP16, ANKRD17, TAF9, CCNY, KYNU, CCDC90B, AFF4, NOCT, CPED1, LYRM1, SNRPGP15, HMGCS1,
ZNF639, SMS, ETF1, PFKFB3, COQ10B, DDX5, XIAP, GRAMD2B, BRD7, RRN3P2, MPHOSPH6, UBE3D, UBE2L3, GTF2H1, TNFAIP8, ZNG1A, STK38L, AK2, SGPP2, BBX, HCAR3, ADAMDEC1, JAZF1, TOP1, LIX1L,
ZNF804A, TMEM26, DCP1A, ADM, ATP8B1, TMEM126B, NEURL3, MAML1, BOLA3, EVI5, FAR2, RWDD1, SNX10, TANK, TAF12, TCF7L2, VTI1B, F8, OTUD1, RNF103-CHMP3, POLR2D, CCZ1, TNIP3, RGL1, ARL5B,
IFIT2, MED13, ABCA6, ATXN7L3B, RNF19B, NFE2L3, TMEM268, ARL8B, SUMO2, KRCC1, FAM241A, TENT2, ZFX, LSM12, PPID, PATL1, ASNSD1, UNC5C, PSMB2, SUPT3H, OGFRL1, MCMBP, IMPACT, NAA30, MAP7D3,
RNF145, IL6, CD44, CHIC1, TBC1D10A, ALMS1, BRCA2, RPS25, MCOLN2, NME7, ANAPC10, LRRC40, EPM2AIP1, RIOK1, TNIP1, USP37, DNAJB4, TMCC1, NUP58, LARP4, TMEM217, IPMK, PHF11, CFLAR, INTS6,
ANKRD50, GPR31, UBAC2, NFKBIA, LCP2, RCAN1, GXYLT2, ZXDA, MSANTD3, CDK19, IL18, PPP1R10, DAZAP2, CAMTA1, LSM14A, MBD5, RAB31, ARID4B, FOXJ3, MIB1, PTGS2, MYB, ARRDC3, ENOX2, HDHD2,
CCNB1, PTBP3, WBP4, RAPH1, NCBP2L, NUFIP1, PSME1, KMT2C, NEK7, DBF4, CYB5A, ZNF217, DCUN1D3, MAP3K13, HIP1R, KPNA4, SENP6, MTHFD2, TMSB4X, HERC6, LYN, ARHGAP20, STAT5A, CAPZA2, ARPC2,
ZNF277, TAF13, MGAM, UBL3, EHBP1, CXCL11, PNRC2, RPGRIP1, HOPX, KCTD20, RUNX2, CYCS, RAB5A, WWC2, ZBTB10, CCNYL2, PLEK, RFX7, PALS1, ZC3H12C, SERPINB2, SLAIN2, CHMP3, SEPTIN11, SEC31A,
GPRC5A, ZFR, SLCO5A1, CHP1, RIGI, TNFAIP1, MEX3C, AMD1, ANXA5, BATF3, CSRNP1, HEATR9, FOSB, RPS4X, RAP1A, UBP1, H1-4, USP24, STAT4, CDIN1, CASP4, IER3, ISG20, LCOR, GPBP1,
RNF115, GNAI3, WNK1, CAMK1G, SNRNP48, ZCCHC10, ZFHX3, RPL34, NOC3L, PTPN11, KIF5B, DDX3Y, PLA2G4A, ZFC3H1, GADD45A, PPP3CB, FERMT2, ANKRD42, BIRC8, KMT2E, ACVR2A, CASP5, TAF1A, ATP5MK, CNOT9,
MOCS2, CLCF1, CCR7, PLEKHM3, PCNP, TRAF3IP2, VCAM1, EGR4, RPS6KA5, HIF1A, SMN1, BAZ2B, EEF1A1P5, MBD2, RRN3, ILDR1, CREB1, ETV6, AGFG1, MGAT4A, STK17B, APIP, SAMSN1, CHD6, VEZF1,
NCOA4, HIVEP2, SNRPA1, INVS, CDC42SE2, RAB8B, NFKBIZ, ZNF136, SMARCE1, IL15, RAB28, CFH, SMG7, EREG, DNAJB6, FBXW11, FAM107B, PELI1, BCL11A, ZNF189, DNMBP, KPNA1, CFB, ATF2, UPB1,
ARMCX3, FAHD2B, BOD1L2, TNKS, RIPK2, ZBTB38, BIRC3, KLF4, EEIG2, EEF1AKMT2, BTBD3, IL1A, GBP5, BTN2A2, RAB33A, USP6NL, IFTAP, CCL8, PAN3, RGS10, UBE2E1, MIDEAS, BBS9, IL23A, ARID2,
DRAM1, RASA1, BZW2, CCL4L1, PHF10, MXD1, IL27, OLR1, SRP14, CCL3L3, TET2, SPG21, SHF, BIRC2, VAMP3, DDX47, RNF2, RPGR, CMC1, IFIT1, IL6ST, METTL21A, EIF4E, ADAMTS4, STARD5,
HELB, IL10RA, IRGQ, WDR75, ATAD2B, WWP1, IRAK3, PCF11, ERRFI1, POLR3C, NDUFAF2, SUB1, RAB6A, CLK1, KLHL8, MYO5A, PRRC2C, SPTSSA, PLCE1, TMA16, TXNL1, PSME3, HAUS2, PNRC1, TSLIG3B,
PPTC7, TUT7, FGF13, GALNT3, PIGA, RNF144B, TNFAIP6, EIF5A2, ATP5PF, RAPGEF2, ZBTB33, ADA, TCEA1, ZFP91, ACOD1, HIVEP1, TSLIG1, NANP, TLR7, PKP2, EIF3H, RBM22, KRAS, CREBL2, ARPC5,
ZNF22, CDKL1, RND1, BTN2A3P, GOSR1, CAMSAP2, LSMEM1, B4GALT5, PTP4A1, MACC1, SPOP, TMEM123, UBE3A, KLF5, PMAIP1, PSMA6, EIF1B, MED1, IDO1, USP33, SRP19, TNFSF9, DPYD, ACSL1, ARPP19,
PHF20, POLR2K, BHLHE40, RAB22A, TNFRSF9, NXT2, MDFIC, LGALSL, PHACTR4, BTF3L4, VAV3, CPS1, PPP6C, CLEC2D, CSNK2A3, ANKRD12, MYLIP, SMN2, CEP170, PAPOLA, IL10, PRDM1, H1-3, EGR3, UHMK1,
DENND4A, MAML2, NF1, UBE2L5, CATSPERB, AKIRIN1, MAPK6, BCL10, RBM12, EPC2, CPEB4, PXYLP1, SIAH1, BORCS7, IFIT3, SOX4, LAMP5, AP5M1, CSNK2A1, DLC1, ERN1, ZHX1, TAGAP, SRBD1, DENR,
UST, RBBP6, MPC1, TOMM22, SERPINB8, RCSD1, MFSD2A, RAC1, RAP2C, MITF, SMIM20, SAV1, EIF3J, CCZ1B, PTGER2, RAB6C, MBNL3, CCDC88A, CPEB3, COPZ1, HS3ST3B1, P2RX7, MAP2K4, GPR84, RAB21,
NFE2L2, CHST3, ANKRD33B, RSL1D1, CCDC82, TFEC, IFRD1, UTP23, EZH2, MOB1A, ADIPOR2, GBP7, FRS2, DHX58, CDC73, URI1, CH25H, THAP2, ABRAXAS1, ARL5A, RHEB, ZCCHC7, BOD1, GATA2, BACH1,
MCTP1, SBDS, LACC1, CSNK1G3, GPR183, AQP9, RPL35A, RAB12, MAP3K8, SIAH2, CD274, FEM1B, ADRB2, PABPC4, SUMO1, WDR3, RAB5B, SLC25A37, CSTF3, AVIL, PTEN, SMIM15, CBFB, STK26, UBE3C,
ZNF124, PIK3CA, SS18L2, NUDCD2, RAP1B, SLMAP, PLPBP, CCL20, POLR2M, TRIM69, SPRED2, ASH1L, PDZD11, MRPL18, TIPRL, PHF14, KMO, UBE2D3, PTGES3, KLHL28, EIF1AX, RNF11, NLRP3, EEF1A1, SOCS1,
UAP1, RPP40, BCCIP, CCNI, PTX3, DUSP2, SMAP2, PLEKHA3, FRMD6, NSL1, OTUD4, OSR2, UBE2NL, CCL3L1, NRIP1, MRTFB, SPOPL, GCH1, HSBP1, RIDA, RP2, GPR132, TGFBR3, NUDT15, RAB9A,
SOCS2, TJP2, RBM43, IRAK2, USP3, ATXN1L, ACBD3, NAMPT, MED17, DYNLT3, NFAT5, LDAF1, CYLD, GBP1, FAM186B, PRDM8, CSF3, R3HDM1, EIF1AY, TMEM167A, MDM2, CDC42EP2, EEF1AKMT3, CYRIB, TXLNB,
WDR45B, MBNL1, CNTLN, MTFR1, ORAI2, GTPBP4, NR4A3, ZNF670, UBE2N, ZNG1C, PKN2, CKB, RASSF5, NFIA, PAK1, PSMD11, MMP10, PDGFB, RAF1, COPS2, RHCG, UNC13A, PPIL1, TTL, THAP1,
GPR18, GTF3A, NEDD4L, SSTR2, AMN1, FNBP1, PTP4A2, LLPH, FHDC1, CLIC4, MAPK1IP1L, UBTD2, ASTL, VIM, HNRNPC, CLEC4E, NCBP2, CEP120, MOB1B, WDFY3, MTMR2, RFFL, NCOA2, TNFSF13B, NSD3,
ELP2, MKKS, RASGEF1B, FOSL2, TSEN15, KCMF1, THOC7, BRWD3, STAG1, BPGM, DPH6, NXPH3, ABI1, FKBP1A, WAC, CIART, TSLP, PABPC3, FKBP1C, PABPC1, LHX4, TRPS1, VAMP7, NUCKS1, HNRNPCL1,
GRK3, HK2, ANKLE2, WARS2, CCL5, DUSP16, GNA13, MAGOHB, BTG1, RB1, CMC2, MAP1LC3B, MAFF, S100A3, EAF2, SLC25A33, PSMA1, MARCKS, SCYL2, PI4K2B, HCAR2, NQO2, ZNF697, BAZ1A, ZNFX1,
TCF12, DHX40, PUS10, GPC3, CCRL2, LY6K, MB21D2, APOL6, CCDC59, DDHD1, CCL4L2, UBE2D1, NFKB1, NIPBL, ELF4, TRAF1, RPL21, BTG3, IRX6, BRD10, KLF9, E2F7, MFF, GABPB2, ACKR3,
IRF8, MAP3K7, OAZ2, BTN2A1, IL1B, PDHX, REL, CYP7A1, QTMAN, RAB6D, HELZ, TP53BP2, CCL17, EAF1, DENND5A, TBCA, PPP1R15B, LRRC58, TMEM54, ATG5, ARID5B, ZMYND11, MED13L, TNFSF15, ZMYM4,
DDX10, NRAS, TASOR2, SKIL, ERCC6, POGK, RIC1, NUP54, GADD45B, RFC2, TYW5, QKI, ZRANB3, PLEKHA4, USP12, CHORDC1, RPS27A, RAP1BL, ATXN7L1, SETD5, F3, RBBP8, OAS2, KRABD5, CDV3,
RHOT1, FNDC3A, SGTB, OLA1, SASH1, KIF1B, CHD1, DLL4, MTIF3, YPEL5
